Organism: Drosophila melanogaster
Source: Alliance of Genome Resources curated wild-type expression

Genes expressed here (2):
- nub (nubbin): (embryonic stage 13, RNA in situ) PMID:1685891; (embryonic stage 12, RNA in situ) PMID:1685891
- pdm2 (POU domain protein 2): (embryonic stage 13, RNA in situ) PMID:1685891; (embryonic stage 12, RNA in situ) PMID:1685891

Further genes annotated to more specific terms (15):
kn, gcm, TrpA1, nompC, brat, smid, elav, robo1, ppk, RluA-1, dar1, Rh6, en, ct, Gr66a

Structure: abdominal dorsal multidendritic neuron
Any larval dorsal multidendritic neuron (FBbt:00002024) that has its soma located in some larval abdominal segment (FBbt:00001747).
Identifier: FBbt:00007500
Parent terms: is a larval dorsal multidendritic neuron; is a larval abdominal intersegmental nerve neuron; is a larval abdominal multidendritic neuron; is a larval abdominal nerve sensory neuron
Child terms with annotated genes: abdominal dorsal multidendritic neuron ddaA (2); abdominal dorsal multidendritic neuron ddaB (1); abdominal dorsal multidendritic neuron ddaC (10); abdominal dorsal multidendritic neuron ddaD (5); abdominal dorsal multidendritic neuron ddaE (8); abdominal dorsal bipolar neuron dbp (8); abdominal dorsal multidendritic neuron ddaF (2); larval abdominal dorsal multidendritic neuron dda1 (1)
